# peroxidase activity

Organism: Danio rerio
Source: ZFIN single-gene phenotypes, by affected structure or process
Aspect: molecular function

Catalysis of the reaction: a reduced substrate + ROOH = an oxidized substrate + ROH + H2O.

Genes whose perturbation gives this phenotype (1):
- mpx (myeloid-specific peroxidase): (disrupted) mpx<gl8/gl8> ZDB-PUB-120905-12

Further genes annotated to more specific terms (2):
- pink1 (PTEN induced kinase 1)
- pycr1a (pyrroline-5-carboxylate reductase 1a)

Identifier: GO:0004601
Synonyms: peroxidase reaction
Parent terms: is a antioxidant activity; is a oxidoreductase activity, acting on peroxide as acceptor
Child terms with annotated genes: catalase activity (2)
